Organism: Mus musculus
Source: miEAA, miRPathDB GO Molecular function mature

microRNAs (9):
mmu-miR-1191b-3p, mmu-miR-1224-5p, mmu-miR-130a-3p, mmu-miR-130b-3p, mmu-miR-301a-3p, mmu-miR-3079-5p, mmu-miR-34b-3p, mmu-miR-466f-5p, mmu-miR-7650-3p

microRNA set: spectrin binding
